Organism: Homo sapiens
Source: singleCellBase
Tissue: Brain

Markers, PMID 31315641 (2):
PTGDS TTR

Markers, PMID 31619793 (36):
CA2, MSX1, PDE6H, PGM5P3-AS1, RBM47, ECEL1, CCNO, CA4, TPD52L1, IGFBP7, CIMAP3, TRAC, PTGDS, AQP1, KCTD12, LINC00305, PMCH, BAMBI, IGF1, PCP4, CXCL14, EYA4, SLC13A4, CYP27A1, GAL,
MITF, FAM89A, HTR2C, RSPO2, DCN, TTR, KCNJ13, PGM5P4-AS1, TRPM3, SULF1, CLDN5

Cell type: Choroid plexus cells, Brain
Papers: CellSIUS provides sensitive and specific detection of rare cell populations from complex single-cell RNA-seq data | Organoid single-cell genomic atlas uncovers human-specific features of brain development
